Organism: Homo sapiens
Source: Harmonizome dataset HPO Gene-Disease Associations
Set type: phenotype
Association: gene-phenotype associations by mapping disease genes to disease phenotypes
Measurement: association by data aggregation

Genes (35):
ABCC9 ANK2 CACNA1C CACNB2 CAVIN1 CLIC2 CSRP3 DMPK DTNA EMD GATAD1 GJA5 HCN4 KCNA5 KCNE2 KCNJ2 KCNJ5 KCNQ1 LMNA MYOZ2 NEXN NKX2-5 NPPA NUP155 PLN
PRKAG2 RYR2 SCN3B SCN4B SCN5A SMAD3 TLL1 TMEM43 TNNI3 TNNT2

Gene set: primary atrial arrhythmia
A type of supraventricular tachycardia in which the atria are the principal site of electrophysiologic disturbance. (Human Phenotype Ontology, HP_0001692)
Link: http://compbio.charite.de/hpoweb/showterm?id=HP:0001692
